HIVEP1 human tf ARCHS4 coexpression
Homo sapiens, Enrichr library ARCHS4 TFs Coexp

Set type: genes whose expression correlates most with the named gene across public RNA-seq samples
Resource: http://amp.pharm.mssm.edu/archs4

Genes (299):
BLTP1, DENND11, RREB1, ARAP2, ANKRD44, CHD1, CHD2, RNF111, VPS13B, SCAF8, ZC3H12C, KYNU, SSH2, EDEM1, CD48, HELB, RP11-159H10.4, MKRN6P, ZP2, USP24, CREB3L2, SYNE3, RUNX3, TENT4A, RESF1,
ZNF407, DOCK10, SLC12A6, PCSK7, SGPP2, CRYBG1, CD80, ASH1L, ENTPD1, ZNF267, PIKFYVE, MAP3K2, KDM1B, SMG1P3, TBC1D27P, SUSD6, ATM, BLOC1S6, USF3, MTRNR2L6, NUP153, DDHD1, GAB2, PABPN1L, WNK1,
MYSM1, CIITA, ITSN2, ZP4, ADAMTSL3, PARP14, IQGAP1, CYTIP, MTRNR2L1, ATP9B, C11orf40, ZNF264, ARHGAP17, TRPM7, SOD2, ZNFX1, DNHD1, PHF12, TAOK1, PLEKHM1P1, ZZEF1, SPATA13, DOCK2, ACBD7, POLR2J3,
SMG1P1, NLRP4, SPEN, LRCH1, ZFYVE26, AHR, SMCHD1, TLR10, FNDC3B, NUFIP2, NFKB2, PRR14L, EP300, GPR132, PADI6, KSR1, NR2C2, SGMS2, BAZ2A, AMBRA1, TRAF1, CLEC17A, GK5, MCOLN2, CYTH1,
ZNF641, SETX, FAM241A, NLRP5, TRAPPC10, NFKB1, TUBB8P10, MTMR3, CR2, BTAF1, CYLD, ASTL, RPS6KA5, ATXN1L, BCL2, ZFC3H1, BMP15, NIPBL, ZP1, AFF1, DDX17, PPP1R15B, TRAF3, ASXL2, KMT2C,
BLTP3B, PARP15, OTUD4, BRAF, BCL2A1, TPRXL, GVINP1, WDFY4, OGT, PRRC2C, DICER1, UTRN, CREBBP, SFT2D2, ZNF101, HLA-DQA1, TRIP12, STPG2, SFMBT2, TCF20, NAP1L4P1, JMJD1C, REV3L, NFAT5, BACH1,
LRBA, DNAJC13, SRCAP, RANBP2, ATAD2B, FNBP4, GATAD2B, NCOA6, MAP3K1, LY75, HAPSTR1, DUSP2, VPS13C, ANKRD33B, TAB3, PPP1R13B, MTF1, SF3B1, MED13L, CDKL5, SRRM2, SIDT1, SPG11, ZCCHC2, PPRC1,
TNFAIP3, PEX26, PCNX1, RPAP2, TACC1, FNBP1, NPC1, TUBB8B, LYN, IKZF2, AP000769.1, ZNF318, SMG1, TNFRSF8, ITPR2, WDPCP, SMCR8, STAG3, PEAK1, EPC1, ERCC6, ZBTB1, REL, KIAA1328, NLRP13,
ZNF445, MTCO1P11, SMARCA2, TCL1A, MGA, C2CD3, HERC1, SP100, ATXN1, AGO3, EIF2AK2, MALT1, WDFY3, PHF8, ELK4, TLR7, BTLA, NR3C1, TUBBP5, GOLGB1, MTRNR2L8, ZBED6, BIRC3, ICOSLG, SZT2,
KDM2A, KMT2D, PRDM2, SIPA1L1, IRF4, NSD1, PLAGL2, PHF3, PPTC7, AKAP13, TET2, CDK12, DENND4A, WDR26, GPATCH2L, TUBB7P, MAML2, BHLHE40, MACF1, UBR5, IKZF3, MED13, NFKBIZ, TUT7, PLEKHA2,
DMXL2, KDM7A, ZC3H12A, RNF169, IL21R, RP11-274B21.1, CD83, ZP3, NLRP9, ACCSL, RICTOR, XRN1, ALMS1, ATXN7, DYRK1A, CREBRF, USP34, POGZ, KMT2A, STK4, POU5F1P4, DDX6, TMEM131L, TET3, PATL2,
HELZ, BOD1L1, GPRIN3, PROSER1, KAT6A, SETD5, GPR55, KDM6B, VPS13D, MYCBP2, UBR4, HIVEP2, MORC4, ARID1B, RPRD2, ZNF780B, BIRC6, TIGD1, PCF11, HUWE1, ATP11B, ANKLE2, LNPEP, DMXL1
